# CTS-1027

Organism: Homo sapiens
Source: DGIdb

Targets (7):
- MMP12 (matrix metallopeptidase 12): inhibitor; ChEMBL
- MMP13 (matrix metallopeptidase 13): inhibitor; ChEMBL
- MMP14 (matrix metallopeptidase 14): inhibitor; ChEMBL
- MMP2 (matrix metallopeptidase 2): inhibitor; ChEMBL
- MMP3 (matrix metallopeptidase 3): inhibitor; ChEMBL
- MMP8 (matrix metallopeptidase 8): inhibitor; ChEMBL
- MMP9 (matrix metallopeptidase 9): inhibitor; ChEMBL
